Organism: Mus musculus
Source: Gene Ontology annotations
Aspect: biological process
Evidence codes: ISO sequence orthology

Genes annotated directly (1):
- Pten (phosphatase and tensin homolog): involved in, ISO

Further genes annotated to more specific terms (11):
Snx27, Kcnq1, Mtnr1b, Fxyd2, Crbn, Kcne1, Kcne2, Kcnab1, Kcnrg, Kcne3, Ank3

GO term: negative regulation of potassium ion transmembrane transporter activity
Any process that stops, prevents or reduces the frequency, rate or extent of potassium ion transmembrane transporter activity.
Identifier: GO:1901017
Synonyms: down regulation of potassium ion transmembrane transporter activity; down regulation of potassium transporter activity; down-regulation of potassium ion transmembrane transporter activity; down-regulation of potassium transporter activity; downregulation of potassium ion transmembrane transporter activity; downregulation of potassium transporter activity
Parent terms: is a negative regulation of ion transmembrane transporter activity; is a negative regulation of potassium ion transmembrane transport
Child terms with annotated genes: negative regulation of large conductance calcium-activated potassium channel activity (1); negative regulation of P-type sodium:potassium-exchanging transporter activity (1); negative regulation of voltage-gated potassium channel activity (9)
